# congenital disorder of deglycosylation 1

Organism: Homo sapiens
Source: GenCC gene-disease validity submissions

Genes (1):
- NGLY1 (N-glycanase 1): definitive (autosomal recessive, ClinGen) PMID:12711318 PMID:20668520; strong (autosomal recessive, Labcorp Genetics (formerly Invitae)) PMID:22581936 PMID:24651605; definitive (autosomal recessive, G2P) PMID:24651605; strong (autosomal recessive, PanelApp Australia) PMID:24651605 PMID:27388694

Identifier: MONDO:0800044
